ZNF496 (zinc finger protein 496)
Homo sapiens, ChEA3 tissue library, colon

Content: genes co-expressed with the factor in samples of this tissue

Co-expressed genes (300):
EXTL3, FAM234B, IPO9, EMC1, METTL16, TLCD5, HEATR6, MLLT10, SRRD, DPF1, DDX19A, ZNF74, ADGRF5P1, POLR1A, ABI2, THOC5, EHMT2, TUBGCP4, XPO5, GINS3, YEATS2, MAPT, RAD54L2, NPLOC4, GAREM2,
FOXK2, DPF2, URB1, TRIM65, ITPRIPL1, WDR3, USP31, DFFA, DHX30, CHAF1B, ACVR2B, MAPK12, KIAA1549, GJC1, KDM2B, SOX12, DNAJC18, SSH1, VIRMA, ZNF48, NAA25, CAD, CBX2, ELAVL1, ERCC2,
C1orf216, TSPAN5, TECTA, POLE, EXOSC2, DBN1, MTHFD1L, NF2, ZNF286A, ANKRD13B, ZNF517, ACP7, UBE2O, USP13, AGO1, CDK5RAP2, CFAP418, GMPS, RBM28, KIF18B, STX2, PCGF6, PSIP1, PRSS53, ZNF584,
SRRM3, RP1-27O5.3, C3orf18, PAXIP1, RAB36, CCDC74A, ZNF778, CCP110, KICS2, CASTOR3P, TTF2, UHRF1, TMEM132A, HPS4, ADSL, GTF3C1, KCNJ11, NUP188, SYT3, LMX1B, ANKRD40, NLN, CSNK1E, ZNF639, SF3B3,
DHX57, TYRO3, RBSN, SPINDOC, PIP4K2B, RP11-381E24.1, ZC3H18, ARHGEF10, PRR11, DNMT1, DDB1, GTSE1, TMED8, SIM2, PRRC2B, NXN, ZBTB39, UNC13A, PNO1, DNMT3B, CBX6, GTPBP3, CEP78, ACTR3B, MARK4,
QRICH2, QSOX2, CACNA1B, TTL, POLR3D, ZKSCAN8, ADGRL1, PKN3, OSBPL6, POLR3H, DZIP3, R3HDM1, SNRNP200, NSD2, TTF1, LMNB2, MRPS23, ONECUT3, PFKM, VN1R81P, MCM10, ARHGAP29, CEP89, ILF3, NALF2,
TRAP1, SAMD4B, CCNF, SOCS7, AGBL5, AP1S3, BLMH, DIRAS1, FSD1, MTX3, FRAS1, NGRN, DHX33, KCNJ14, EIF2AK4, QTRT2, WNT3, KIAA1958, MTPAP, DMWD, TCOF1, CNTNAP3, TYW3, RPUSD4, MED13L,
RPGRIP1L, NT5C3B, EXOSC9, RTL10, GINS4, HCN4, C18orf54, ERCC3, NAF1, SERPINH1P1, SLC27A1, DCAF16, CFAP97, CHD4, CCNYL2, BCL7A, TSSK5P, MCM8, TICRR, AC087163.2, BICD2, WDCP, MORN4, POMGNT2, SMARCC1,
PGBD1, EFTUD2, POLR3G, SCHIP1, EME1, CDIN1, GINS1, USP22, GOLGA8K, NEU3, ACOT9, UBFD1, DRC3, ZNF618, EXOC7, ZNF695, BIRC5, TASOR2, CDAN1, FBXO44, TUBB, ARVCF, TTC8, P3H4, SUPT6H,
SHCBP1, HOMER3, DDX10, DBNDD1, SYT17, RNF215, TRMT44, RP4-800G7.2, SSRP1, MCTS2, ZNF609, GTF3C4, SMIM13, TCF3, HAUS6, GPR161, RANGAP1, MTBP, CDCA4, WASF1, ARHGEF4, HNRNPDL, CNOT7, NPTXR, ATP11A,
FOXK1, MTA1, KAT7, IPO5, CEP97, ALKBH4, PNPLA5, AHCTF1, GSTO2, GID4, DHX37, KRABD4, ESCO2, RRP1B, MMS19, FANCD2, BCORL1, PTPRS, ZNF621, AIRIM, HIP1, AUNIP, NAT10, WDR88, PARP1,
CHST14, TMEM201, PRPF8, TRIM28, USP49, ZBTB12, KPNB1, TBC1D30, GREB1, NAA15, POMT2, MAP3K12, WDR62, FZD3, RPL7L1, FNDC8, SUPT16H, GIT1, FANCE, PFAS, KHDC1, AC012358.4, AP3M2, DDHD2, PRRC2A
